Hepatitis C virus HC-J5: curated Gene Ontology annotations
Source: UniProt-GOA
Evidence codes: ISS sequence or structural similarity

host cell cytoplasm (cellular component, GO:0030430)
- P27960 (Genome polyprotein): located in, ISS

host cell endoplasmic reticulum membrane (cellular component, GO:0044167)
- P27960: located in, ISS

host cell lipid droplet (cellular component, GO:0044186)
- P27960: located in, ISS

host cell mitochondrial membrane (cellular component, GO:0044191)
- P27960: located in, ISS

host cell nucleus (cellular component, GO:0042025)
- P27960: located in, ISS
